# HP_GOITER

Organism: Homo sapiens
Source: MSigDB 2026.2.Hs, Human Phenotype Ontology

Goiter. An enlargement of the thyroid gland. [https://orcid.org/0000-0002-0736-9199]

Members (56):
IDH2, RRM2B, DNAH1, TSHR, LEF1, FOXI1, TG, APC, SLC26A4, FOXE1, CACNA1S, SIX5, MMP14, GPR101, GNAS, TWNK, PAX8, MAD1L1, DUOX2, ALMS1, CDKN1B, NKX2-1, CDH23, PRKAR1A, DICER1,
SIX1, CDKN2B, EYA1, TPO, MINPP1, SASH1, HABP2, POLG, DUOXA2, PIK3CA, POLG2, SLC5A5, PDE11A, AIP, KEAP1, SAA1, MEN1, TSHB, KCNJ10, RCBTB1, KCNJ18, SUGCT, MMP2, TRHR, SEC23B,
PTEN, RET, IYD, SLC25A4, THRB, IDH1

Exact source: HP:0000853
